Organism: Aspergillus nidulans FGSC A4
Source: Gene Ontology annotations
Aspect: biological process
Evidence codes: IBA biological aspect of ancestor; IC inferred by curator; IEA electronic annotation

Genes annotated directly (12):
- ANIA_00762 (CCAAT displacement transcription factor COY1): involved in, IEA
- ANIA_01038 (transport protein particle complex II subunit TRS130): involved in, IBA | acts upstream of or within, IC PMID:25831508
- ANIA_01248 (TRAPP trafficking subunit Trs65 domain-containing protein): involved in, IBA; IEA
- ANIA_01973 (v-SNARE protein VTI1): involved in, IBA; IEA
- ANIA_06533 (protein hypA): involved in, IBA | acts upstream of or within, IC PMID:25831508
- ANIA_06596 (uncharacterized protein): involved in, IEA
- ANIA_08488 (palmitoyltransferase YKT6): involved in, IBA; IEA
- ANIA_08828 (TRAPP subunit BET5): acts upstream of or within, IC PMID:25831508
- ANIA_09086 (TRAPP complex core subunit BET3): involved in, IBA | acts upstream of or within, IC PMID:25831508
- ANIA_10826 (trafficking protein particle complex subunit): acts upstream of or within, IC PMID:25831508
- ANIA_11500 (TRAPP subunit TRS20): acts upstream of or within, IC PMID:25831508
- cog6 (Golgi transport complex subunit COG6): involved in, IEA

Genes annotated directly: involved in, IBA (6):
- ANIA_03098 (AAA family ATPase SEC18)
- ANIA_06709 (Arf family guanine nucleotide exchange factor SEC7)
- ANIA_10508 (SNARE domain- containing protein)
- ANIA_07602 (Rab family GTPase rabC)
- ANIA_01177 (coatomer subunit beta)
- ANIA_06080 (coatomer subunit zeta)

Further genes annotated to more specific terms (4):
- ANIA_04886 (Golgi transport complex subunit COG3)
- ANIA_07462 (Golgi transport complex subunit COG4)
- dop1
- ANIA_01229 (putative vesicle transport v-SNARE protein Gos1)

GO term: intra-Golgi vesicle-mediated transport
The directed movement of substances within the Golgi, mediated by small transport vesicles. These either fuse with the cis-Golgi or with each other to form the membrane stacks known as the cis-Golgi reticulum (network).
Identifier: GO:0006891
Synonyms: intra-Golgi transport
Parent terms: is a Golgi vesicle transport
Child terms with annotated genes: retrograde transport, vesicle recycling within Golgi (4); inter-Golgi cisterna vesicle-mediated transport (1)
